Organism: Drosophila melanogaster
Source: Gene Ontology annotations
Aspect: cellular component
Evidence codes: IBA biological aspect of ancestor; IEA electronic annotation; IMP mutant phenotype; ISS sequence or structural similarity; NAS non-traceable author statement

Genes annotated directly (6):
- Sar1 (Secretion-associated Ras-related 1): part of, NAS PMID:23902691; ISS; IBA
- Sec13 (Secretory 13): part of, NAS PMID:23902691; ISS; IBA
- Sec23 (Secretory 23): part of, IMP PMID:20520821; NAS PMID:23902691; IEA; ISS; 1 more
- Sec24AB (Secretory 24AB): part of, NAS PMID:23902691; IEA; ISS; IBA; 1 more
- Sec24CD (Secretory 24CD): part of, IMP PMID:20520821; NAS PMID:23902691; IEA; ISS; 1 more
- Sec31 (Secretory 31): part of, NAS PMID:23902691; ISS; IBA

GO term: COPII vesicle coat
One of two multimeric complexes that forms a membrane vesicle coat. COPII is best characterized in S. cerevisiae, where the subunits are called Sar1p, Sec13p, Sec31p, Sec23p, and Sec24p. Vesicles with COPII coats are found associated with endoplasmic reticulum (ER) membranes at steady state.
Identifier: GO:0030127
Parent terms: is a vesicle coat; part of ER to Golgi transport vesicle membrane
